Organism: Caenorhabditis elegans
Source: WormBase anatomy annotations

Genes expressed here (4):
- egl-18 (Putative transcription factor egl-18): WBPaper00004833
- elt-6 (Transcription factor elt-6): WBPaper00004833
- hlh-2 (Helix-loop-helix protein hlh-2): WBPaper00002826
- med-1 (GATA-type domain-containing protein): WBPaper00004636

Genes expressed here: WBPaper00040986 (29):
- ceh-21 (Homeobox protein ceh-21)
- F21D5.9 (C2H2-type domain-containing protein)
- cnd-1 (Neurogenic differentiation factor 1)
- fkh-4 (Forkhead box protein fkh-4)
- mep-1 (MOG interacting and ectopic P-granules protein 1)
- lin-13 (Zinc finger protein lin-13)
- F16B12.6 (DUF7747 domain-containing protein)
- nfyb-1 (Nuclear transcription factor Y subunit nfyb-1)
- moe-3 (CCCH-type zinc finger protein moe-3)
- dhhc-10 (Palmitoyltransferase)
- swsn-7 (ARID domain-containing protein;SWI/SNF chromatin remodeling complex subunit swsn-7)
- ceh-43 (Homeobox domain-containing protein;Homeobox protein ceh-43)
- eef-1A.1 (Elongation factor 1-alpha)
- pbrm-1 (Bromo domain-containing protein;HMG box domain-containing protein)
- die-1 (C2H2-type domain-containing protein)
- pes-1 (Forkhead box protein pes-1)
- tbx-8 (T-box transcription factor tbx-8)
- T22C8.3 (C2H2-type domain-containing protein)
- eor-1 (C2H2-type domain-containing protein;Zinc finger protein)
- dpl-1 (Transcription factor dpl-1)
- pha-4 (Defective pharyngeal development protein 4)
- hmg-1.2 (High mobility group protein 1.2)
- egl-27 (Egg-laying defective protein 27;GATA-type domain-containing protein)
- sup-37 (C2H2-type domain-containing protein)
- sma-9 (Transcription factor sma-9)
- B0310.2 (C2H2-type domain-containing protein;Putative zinc finger protein B0310.2)
- myrf-2 (Myelin regulatory factor homolog 2, N-terminal)
- mml-1 (BHLH domain-containing protein;Protein WBSCR14 homolog)
- tbx-11 (Putative T-box protein 11)

Structure: MSpppp
embryonic cell
Identifier: WBbt:0006409
Parent terms: is a embryonic cell
